GO term: microspike assembly
Species: Canis lupus familiaris
Database: Gene Ontology annotations
Description: Formation of a microspike, a dynamic, actin-rich projection extending from the surface of a migrating animal cell.
Identifier: GO:0030035
Synonyms: microspike biosynthesis; microspike formation
Parent terms: is a plasma membrane bounded cell projection assembly
Aspect: biological process
Evidence codes: IEA electronic annotation

Genes annotated directly (1):
- ACTN2 (actinin alpha 2): involved in, IEA
